Organism: Rattus norvegicus
Source: Gene Ontology annotations
Aspect: biological process
Evidence codes: IBA biological aspect of ancestor; IEA electronic annotation; ISO sequence orthology; ISS sequence or structural similarity

Genes annotated directly (7):
- Ssx2ip (SSX family member 2 interacting protein): involved in, ISS; IBA; IEA; ISO
- Ift81 (intraflagellar transport 81): involved in, ISS; ISO
- Dync2li1 (dynein cytoplasmic 2 light intermediate chain 1): involved in, IEA; ISS; IBA; ISO
- Ift74 (intraflagellar transport 74): involved in, IBA; IEA; ISO
- Cep131 (centrosomal protein 131): involved in, IEA; IBA; ISO
- Ift56 (intraflagellar transport 56): involved in, IBA
- Pcm1 (pericentriolar material 1): involved in, IEA; ISO

GO term: intraciliary transport involved in cilium assembly
The bidirectional movement of large protein complexes along microtubules within a cilium that contributes to cilium assembly.
Identifier: GO:0035735
Parent terms: is a intraciliary transport; part of cilium assembly
